microRNA set: negative regulation of NIK/NF-kappaB signaling (GO:1901223)
Species: Rattus norvegicus
Database: miEAA, GO Annotations indirect mature

microRNAs (3):
- rno-miR-130b-3p
- rno-miR-21-5p
- rno-miR-29a-3p
